Organism: Rattus norvegicus
Source: Gene Ontology annotations
Aspect: molecular function
Evidence codes: EXP inferred from experiment; IBA biological aspect of ancestor; IDA direct assay; IEA electronic annotation; ISO sequence orthology; TAS traceable author statement

Genes annotated directly (1):
- Cyp24a1 (cytochrome P450, family 24, subfamily a, polypeptide 1): enables, IDA PMID:10231362; IDA PMID:16617161; EXP PMID:2026586; TAS PMID:9333115; 3 more

GO term: 1-alpha,25-dihydroxyvitamin D3 24-hydroxylase activity
Catalysis of the hydroxylation of C-24 of 1-alpha,25-hydroxycholecalciferol (25-hydroxyvitamin D3; calcitriol).
Identifier: GO:0030342
Synonyms: 1,25-(OH)2D3 24-hydroxylase activity; calcitriol 24-hydroxylase activity
Parent terms: is a vitamin D 24-hydroxylase activity
